GO term: glomerular capillary formation
Species: Gallus gallus
Database: Gene Ontology annotations
Description: The process that gives rise to a glomerular capillary. This process pertains to the initial formation of a structure from unspecified parts.
Identifier: GO:0072104
Parent terms: is a angiogenesis; part of glomerulus vasculature morphogenesis
Child terms with annotated genes: metanephric glomerular capillary formation (2)
Aspect: biological process
Evidence codes: IEA electronic annotation

Genes annotated directly (2):
- BMP4 (bone morphogenetic protein 4): involved in, IEA
- NOTCH2 (notch 2): involved in, IEA

Further genes annotated to more specific terms (2):
PDGFRB, TCF21
